GO term: positive regulation of T-helper 2 cell differentiation
Species: Macaca mulatta
Database: Gene Ontology annotations
Description: Any process that activates or increases the frequency, rate or extent of T-helper 2 cell differentiation.
Identifier: GO:0045630
Synonyms: up regulation of T-helper 2 cell differentiation; up-regulation of T-helper 2 cell differentiation; upregulation of T-helper 2 cell differentiation
Parent terms: is a positive regulation of immune effector process; is a positive regulation of type 2 immune response; is a positive regulation of T-helper cell differentiation; is a regulation of T-helper 2 cell differentiation
Regulates: positively regulates T-helper 2 cell differentiation
Aspect: biological process
Evidence codes: IEA electronic annotation; ISS sequence or structural similarity

Genes annotated directly (4):
- IL18 (interleukin 18): involved in, IEA
- NLRP3 (NLR family pyrin domain containing 3): involved in, ISS
- PRKCZ (protein kinase C zeta): involved in, IEA
- RARA (retinoic acid receptor alpha): involved in, IEA
